GOLGA8N (Homo sapiens): relations recorded in curated interaction databases

GOLGA8N interacts with DDX39A (BioGRID) [PMID 32393512].